Gene list: protein lipidation (GO:0006497)
Species: Caenorhabditis elegans
Database: WormEnrichr library GO Biological Process AutoRIF Predicted zscore
Set type: genes predicted for the term from their co-expression with genes already linked to it

Genes (200):
EEED8.15, bir-1, rab-14, F20C5.6, sgo-1, copz-1, T09B4.5, arf-1, mdt-9, sdn-1, F13C5.2, C32B5.18, tth-1, ztf-13, chdp-1, unc-37, inx-2, sorf-1, ham-1, lsy-2, nrde-3, C05D9.7, clec-266, bra-1, swan-2,
cit-1.2, Y17G9B.2, lido-9, Y82E9BR.1, Y77E11A.23, C33A11.2, atg-18, sto-1, AH9.3, C40A11.2, lmp-1, pot-1, F52D10.2, C40A11.6, F18C5.10, C06E2.5, mig-13, rsp-4, ssup-72, W04A8.4, C01G6.3, R08B4.3, skr-1, D1046.18, Y71F9AL.6,
his-72, fbxc-40, cdt-1, hlh-14, cic-1, F54D5.5, elof-1, C07D10.5, die-1, ZK484.3, K12H6.6, C08F1.10, C40A11.4, hpk-1, C47E8.4, cdc-14, F48E3.6, fbxc-51, lgg-1, nhr-46, atg-5, his-24, rsp-2, igcm-4, R05F9.9,
F53G2.1, F36D3.1, pqn-53, F37B4.10, T28F2.2, F30A10.9, skr-19, ZK1053.4, Y75B8A.18, bet-2, hel-1, dpy-27, htz-1, F07F6.8, rsp-6, unc-84, cdk-4, arrd-1, clec-196, sel-12, cdl-1, F31E8.4, sys-1, hst-2, memo-1,
hlh-2, T05H4.11, Y106G6H.16, EEED8.2, F48F7.6, pbrm-1, F59C12.3, C35E7.5, inx-3, pqn-21, R04A9.7, hil-3, T19H5.4, lbp-1, kbp-2, skr-21, flcn-1, atg-13, R11G1.7, Y41D4A.3, baz-2, pen-2, pkn-1, hil-2, R10E4.1,
dpff-1, cst-1, fbxc-36, cTel55X.1, R09F10.3, rabr-1, Y82E9BR.17, T07A9.15, rgs-5, sex-1, lsy-22, gid-1, atz-1, R02D5.1, T24B8.3, set-1, phaf-1, hmg-11, F33E2.5, ceh-86, Y44A6C.1, C40A11.3, hrpa-1, F28H1.1, T28C6.3,
swan-1, asd-1, rnp-2, vhl-1, T05H10.4, fox-1, K04C1.3, ska-1, gfl-1, C09E7.4, C06E1.1, pcm-1, lin-66, gnrr-2, epc-1, R05D3.8, dct-1, bath-9, K04B12.2, ubc-3, mig-2, skr-20, F38B7.3, T26C12.3, C02F5.12,
C39B5.2, ceh-58, hpl-1, ztf-29, sqst-1, C56E6.2, sam-4, set-10, epg-7, tsp-21, T23C6.4, cht-1, dhhc-10, fbxb-88, E02D9.1, blos-9, mec-8, hmg-1.2, pxd-1, mdt-18, B0546.4, bath-38, H28G03.2, C05G5.5, ubh-2
